# Diamond-Blackfan anemia 8

Organism: Saccharomyces cerevisiae S288C
Source: Alliance of Genome Resources disease annotations
Evidence codes: IEA electronic annotation

A Diamond-Blackfan anemia that has material basis in heterozygous mutation in the RPS7 gene on chromosome 2p25.3.

Associated genes (2):
- RPS7A (40S ribosomal protein eS7 RPS7A): implicated via orthology, IEA based on RPS7 (Hsa)
- RPS7B (40S ribosomal protein eS7 RPS7B): implicated via orthology, IEA based on RPS7 (Hsa)

Identifier: DOID:0111881
Synonyms: DBA8; RPS7-RELATED CONDITION; RPS7-related Diamond-Blackfan anemia
Parent terms: is a autosomal dominant disease; is a Diamond-Blackfan anemia
